# SUMO-ubiquitin ligase activity

Organism: Candida parapsilosis CDC317
Source: Gene Ontology annotations
Aspect: molecular function
Evidence codes: IEA electronic annotation

Isoenergetic transfer of SUMO from one protein to an existing ubiquitin chain via the reaction X-ubiquitin + Y-ubiquitin = Y-ubiquitin-ubiquitin + X, where both the X-ubiquitin and Y-ubiquitin-ubiquitin linkages are thioester bonds between the C-terminal glycine of ubiquitin and a sulfhydryl side group of a cysteine residue.

Genes annotated directly (1):
- CPAR2_504000 (SUMO-targeted ubiquitin ligase complex subunit): enables, IEA

Identifier: GO:0140082
Parent terms: is a SUMO ligase activity
